nipple sheath formation
Rattus norvegicus, Gene Ontology annotations

The developmental process pertaining to the initial formation of the nipple sheath from the unspecified epidermis. This process begins with a circular ingrowth of the epidermis around the region of the mammary sprout. It ends before the region begins to elevate.

Identifier: GO:0060659
Parent terms: is a anatomical structure formation involved in morphogenesis; part of nipple morphogenesis
Aspect: biological process
Evidence codes: ISO sequence orthology

Genes annotated directly (1):
- Pthlh (parathyroid hormone-like hormone): acts upstream of or within, ISO
